# Skin-cd4-positive Helper T Cell

Organism: Homo sapiens
Source: Enrichr library Tabula Sapiens
Set type: marker genes of a cell type
Resource: https://tabula-sapiens-portal.ds.czbiohub.org/

Genes (100):
- GAPDH (glyceraldehyde-3-phosphate dehydrogenase)
- NACA (nascent polypeptide associated complex subunit alpha)
- RPS8 (ribosomal protein S8)
- RPL35A (ribosomal protein L35a)
- RPS14 (ribosomal protein S14)
- RPS4X (ribosomal protein S4 X-linked)
- B2M (beta-2-microglobulin)
- RPS28 (ribosomal protein S28)
- RPL34 (ribosomal protein L34)
- MT-ND1 (mitochondrially encoded NADH dehydrogenase 1)
- RPS24 (ribosomal protein S24)
- RPL15 (ribosomal protein L15)
- RPS6 (ribosomal protein S6)
- RPL9 (ribosomal protein L9)
- TMSB10 (thymosin beta 10)
- RPL14 (ribosomal protein L14)
- RPL5 (ribosomal protein L5)
- RPSA (ribosomal protein SA)
- RPS13 (ribosomal protein S13)
- IL7R (interleukin 7 receptor)
- CXCR4 (C-X-C motif chemokine receptor 4)
- RPL28 (ribosomal protein L28)
- FTH1 (ferritin heavy chain 1)
- RPL10A (ribosomal protein L10a)
- UBA52 (ubiquitin A-52 residue ribosomal protein fusion product 1)
- RPL37A (ribosomal protein L37a)
- HLA-B (major histocompatibility complex, class I, B)
- FTL (ferritin light chain)
- RPS3 (ribosomal protein S3)
- MT-CYB (mitochondrially encoded cytochrome b)
- MT-ND4 (mitochondrially encoded NADH dehydrogenase 4)
- RPS3A (ribosomal protein S3A)
- RPS7 (ribosomal protein S7)
- TMSB4X (thymosin beta 4 X-linked)
- TSC22D3 (TSC22 domain family member 3)
- MT-CO2 (mitochondrially encoded cytochrome c oxidase II)
- HLA-C (major histocompatibility complex, class I, C)
- RPS19 (ribosomal protein S19)
- BTG1 (BTG anti-proliferation factor 1)
- PTPRC (protein tyrosine phosphatase receptor type C)
- FAU (FAU ubiquitin like and ribosomal protein S30 fusion)
- EIF1 (eukaryotic translation initiation factor 1)
- PTMA (prothymosin alpha)
- RPL11 (ribosomal protein L11)
- RPS27 (ribosomal protein S27)
- RPS15 (ribosomal protein S15)
- PABPC1 (poly(A) binding protein cytoplasmic 1)
- RPL7A (ribosomal protein L7a)
- RPL8 (ribosomal protein L8)
- RPS15A (ribosomal protein S15a)
- HLA-A (major histocompatibility complex, class I, A)
- SARAF (store-operated calcium entry associated regulatory factor)
- RPLP2 (ribosomal protein lateral stalk subunit P2)
- RPL35 (ribosomal protein L35)
- RPL37 (ribosomal protein L37)
- RPL22 (ribosomal protein L22)
- MT-ATP6 (mitochondrially encoded ATP synthase 6)
- RPS9 (ribosomal protein S9)
- RPL21 (ribosomal protein L21)
- RPL19 (ribosomal protein L19)
- RPL36 (ribosomal protein L36)
- SRGN (serglycin)
- EEF1A1 (eukaryotic translation elongation factor 1 alpha 1)
- RPL32 (ribosomal protein L32)
- RPS18 (ribosomal protein S18)
- RPL23A (ribosomal protein L23a)
- RPLP1 (ribosomal protein lateral stalk subunit P1)
- RPS10 (ribosomal protein S10)
- TXNIP (thioredoxin interacting protein)
- RPS29 (ribosomal protein S29)
- RPS16 (ribosomal protein S16)
- RPL39 (ribosomal protein L39)
- RPS26 (ribosomal protein S26)
- RPLP0 (ribosomal protein lateral stalk subunit P0)
- RPL30 (ribosomal protein L30)
- RPS23 (ribosomal protein S23)
- MT-CO3 (mitochondrially encoded cytochrome c oxidase III)
- RPL29 (ribosomal protein L29)
- MT-CO1 (mitochondrially encoded cytochrome c oxidase I)
- RACK1 (receptor for activated C kinase 1)
- RPL41 (ribosomal protein L41)
- RPL18 (ribosomal protein L18)
- MT-ND3 (mitochondrially encoded NADH dehydrogenase 3)
- RPS27A (ribosomal protein S27a)
- VIM (vimentin)
- RPS11 (ribosomal protein S11)
- RPL18A (ribosomal protein L18a)
- RPL38 (ribosomal protein L38)
- RPL6 (ribosomal protein L6)
- ZFP36L2 (ZFP36 like 2 zinc finger CCCH-type)
- RPL13A (ribosomal protein L13a)
- RPL3 (ribosomal protein L3)
- RPS5 (ribosomal protein S5)
- RPS21 (ribosomal protein S21)
- MT-ND2 (mitochondrially encoded NADH dehydrogenase 2)
- RPL12 (ribosomal protein L12)
- TPT1 (tumor protein, translationally-controlled 1)
- RPS2 (ribosomal protein S2)
- RPL26 (ribosomal protein L26)
- RPS25 (ribosomal protein S25)
